Relations of Homo sapiens HOXA5 in curated interaction databases, through Pathway Commons

HOXA5 interacts with AHCYL1 (BioGRID) [PMID 33961781]; AHCYL2 (BioGRID) [PMID 33961781]; ANKHD1 (BioGRID) [PMID 33961781]; ANKRD17 (BioGRID) [PMID 33961781]; APBB2 (IntAct) [PMID 32814053]; ATF2 (BIND) [PMID 15546613]; BCL2L14 (IntAct/BioGRID) [PMID 30833792]; BMI1 (IntAct) [PMID 34316702]; BTBD9 (BioGRID) [PMID 33961781]; C1orf35 (BioGRID) [PMID 24981860]; CARD8 (BioGRID) [PMID 26186194]; CDX4 (HPRD) [PMID 15684390]; CIAO1 (IntAct/BioGRID) [PMID 24981860]; CIC (BioGRID) [PMID 29844126]; COIL (BioGRID) [PMID 34079125]; CPSF7 (BioGRID) [PMID 24981860]; CSNK1D (BioGRID) [PMID 24981860]; CTBP2 (IntAct/BioGRID) [PMID 32296183]; CTTN (BioGRID) [PMID 24981860]; DCAF13 (BioGRID) [PMID 24981860]; DDIT3 (IntAct/BioGRID) [PMID 20211142]; DDX42 (BioGRID) [PMID 24981860]; DDX56 (BioGRID) [PMID 24981860]; DNMT3L (BioGRID) [PMID 24952347]; DVL3 (IntAct/BioGRID) [PMID 32296183].
HOXA5 interacts with E2F1 (BIND) [PMID 11799067]; E2F4 (BIND) [PMID 11799067, 15525513, 15782160]; ELAVL1 (BioGRID) [PMID 19322201]; EPB41L2 (BioGRID) [PMID 24981860]; ERBIN (BioGRID) [PMID 33961781]; ERP44 (IntAct/BioGRID) [PMID 28514442, 33961781]; FAM98A (BioGRID) [PMID 24981860]; FLI1 (BIND) [PMID 15735734]; FLT4 (IntAct/BioGRID) [PMID 35384245]; FOXA2 (BioGRID/HPRD) [PMID 12163409, 12642491]; FOXO1 (BioGRID/HPRD) [PMID 12163409]; GATA4 (BioGRID) [PMID 35182466]; GCM1 (BIND) [PMID 15864327]; GGPS1 (BioGRID) [PMID 26186194]; GTF2A1L (IntAct/BioGRID) [PMID 20211142]; GTPBP4 (BioGRID) [PMID 24981860]; HEATR3 (BioGRID) [PMID 33961781]; HLA-DPA1 (BioGRID) [PMID 26186194]; HOXB7 (BioGRID) [PMID 33961781]; HOXD4 (BioGRID) [PMID 33961781]; HSPBAP1 (IntAct/BioGRID) [PMID 24981860]; HTT (IntAct) [PMID 32814053]; IFITM3 (IntAct/BioGRID) [PMID 30833792]; JUN (BIND) [PMID 15546613]; KCTD10 (BioGRID) [PMID 33961781].
HOXA5 interacts with KLF8 (IntAct/BioGRID) [PMID 35140242]; KMT2A (BIND) [PMID 15960974]; LRPAP1 (BioGRID) [PMID 24981860]; MAPK14 (BioGRID) [PMID 26186194]; MEIS1 (HPRD) [PMID 15617687]; MEPCE (BioGRID) [PMID 24981860]; NDUFA2 (BioGRID) [PMID 33961781]; NF2 (IntAct) [PMID 28514442]; NRP1 (BioGRID) [PMID 34709727]; NSRP1 (BioGRID) [PMID 24981860]; NUFIP2 (BioGRID) [PMID 24981860]; NUP155 (BioGRID) [PMID 33961781]; PBX1 (HPRD) [PMID 8657138]; PBX2 (IntAct/BioGRID) [PMID 32296183]; PICK1 (IntAct/BioGRID) [PMID 32296183]; PIP4K2A (BioGRID) [PMID 24981860]; POLR2A (BIND) [PMID 15899964]; POP1 (BioGRID) [PMID 24981860]; PPP1R10 (BioGRID) [PMID 24981860]; PRMT6 (IntAct/BioGRID) [PMID 23455924]; PRPF40A (BioGRID) [PMID 24981860]; RBFOX2 (BioGRID) [PMID 26186194]; RBL2 (BIND) [PMID 15525513]; RBM25 (BioGRID) [PMID 24981860]; RECQL4 (BioGRID) [PMID 29229926].
HOXA5 interacts with RNH1 (BioGRID) [PMID 33961781]; RPS27A (BioGRID) [PMID 24981860]; RPS29 (BioGRID) [PMID 24981860]; RRP1B (BioGRID) [PMID 24981860]; S100P (BioGRID) [PMID 33961781]; SDE2 (IntAct/BioGRID) [PMID 24981860]; SIM2 (BIND) [PMID 11782478]; SIRT1 (BioGRID) [PMID 33961781]; SIRT5 (BioGRID) [PMID 33961781]; SMAD1 (IntAct/BioGRID) [PMID 20211142]; SNIP1 (BioGRID) [PMID 24981860]; SOX17 (IntAct/BioGRID) [PMID 35140242]; SOX2 (IntAct/BioGRID) [PMID 21532573, 35140242]; SUZ12 (BIND) [PMID 15225548]; TACO1 (BioGRID) [PMID 24981860]; TAF1 (BIND) [PMID 15899964]; TBX5 (BioGRID) [PMID 35182466]; TMA16 (BioGRID) [PMID 24981860]; TRAF7 (BioGRID) [PMID 33961781]; TRIM11 (BioGRID) [PMID 33961781]; TWIST1 (BIND/BioGRID/HPRD) [PMID 15545268]; UBA52 (BioGRID) [PMID 24981860]; UBB (BioGRID) [PMID 24981860]; UBC (BioGRID) [PMID 24981860]; UPF1 (BioGRID) [PMID 31732746].
HOXA5 interacts with ZNF408 (IntAct/BioGRID) [PMID 20211142]; ZNF707 (BioGRID) [PMID 26186194]; ZRANB1 (BioGRID) [PMID 35944360].